Set: LRP1B
Species: Homo sapiens
Database: Enrichr library BioPlex 2017
Set type: proteins that physically interact with the named protein or belong to its complex
Resource: http://bioplex.hms.harvard.edu/

Genes (17):
CHRDL1, DNAJC10, EGFL6, FOXD4L6, LRPAP1, OLFM3, PTPRK, SCGB1D1, TAFA3, TAFAZZIN, ZFP41, ZNF169, ZNF224, ZNF331, ZNF408, ZNF517, ZNF563
